Organism: Homo sapiens
Source: Enrichr library Reactome 2022
Set type: genes taking part in a curated pathway
Resource: https://reactome.org/download-data

Genes (9):
BBC3 E2F1 PPP1R13B TFDP1 TFDP2 TP53 TP53BP2 TP63 TP73

Gene list: Activation Of PUMA And Translocation To Mitochondria R-HSA-139915
